# Gadoteridolum

Organism: Homo sapiens
Source: DSigDB
Evidence: text mining of abstracts

Genes named with it (1):
- CYREN (cell cycle regulator of NHEJ): PMID 19761848, 21430597, 21343917, 21467949, 23824152, 20230865
